Organism: Canis lupus familiaris
Source: Gene Ontology annotations
Aspect: biological process
Evidence codes: IEA electronic annotation

Genes annotated directly (1):
- KAT7 (lysine acetyltransferase 7): involved in, IEA

Further genes annotated to more specific terms (3):
BLM, DDI1, DDI2

GO term: response to hydroxyurea
Any process that results in a change in state or activity of a cell or an organism (in terms of movement, secretion, enzyme production, gene expression, etc.) as a result of a hydroxyurea stimulus.
Identifier: GO:0072710
Synonyms: response to HU
Parent terms: is a response to nitrogen compound
Child terms with annotated genes: cellular response to hydroxyurea (3)
